Gene set: Ganglioside GM2 (d18:1/20:0)
Organism: Homo sapiens
Source: Harmonizome dataset HMDB Metabolites of Enzymes
Set type: metabolite
Association: protein-metabolite associations by manual literature curation
Measurement: association by literature curation
Link: http://www.hmdb.ca/metabolites/HMDB04940

Genes (44):
- B3GALT4 (beta-1,3-galactosyltransferase 4)
- B3GALT5 (beta-1,3-galactosyltransferase 5)
- B3GNT5 (UDP-GlcNAc:betaGal beta-1,3-N-acetylglucosaminyltransferase 5)
- B4GALNT1 (beta-1,4-N-acetyl-galactosaminyltransferase 1)
- CD1A (CD1a molecule)
- CD1B (CD1b molecule)
- CD1C (CD1c molecule)
- CD1D (CD1d molecule)
- CD1E (CD1e molecule)
- CPTP (ceramide-1-phosphate transfer protein)
- GBA2 (glucosylceramidase beta 2)
- GBGT1 (globoside alpha-1,3-N-acetylgalactosaminyltransferase 1 (FORS blood group))
- GLTP (glycolipid transfer protein)
- GLTPD2 (glycolipid transfer protein domain containing 2)
- GM2A (ganglioside GM2 activator)
- GPAA1 (glycosylphosphatidylinositol anchor attachment 1)
- LBP (lipopolysaccharide binding protein)
- NEU3 (neuraminidase 3)
- NPC2 (NPC intracellular cholesterol transporter 2)
- PIGA (phosphatidylinositol glycan anchor biosynthesis class A)
- PIGB (phosphatidylinositol glycan anchor biosynthesis class B)
- PIGC (phosphatidylinositol glycan anchor biosynthesis class C)
- PIGF (phosphatidylinositol glycan anchor biosynthesis class F)
- PIGG (phosphatidylinositol glycan anchor biosynthesis class G (EMM blood group))
- PIGH (phosphatidylinositol glycan anchor biosynthesis class H)
- PIGK (phosphatidylinositol glycan anchor biosynthesis class K)
- PIGL (phosphatidylinositol glycan anchor biosynthesis class L)
- PIGM (phosphatidylinositol glycan anchor biosynthesis class M)
- PIGN (phosphatidylinositol glycan anchor biosynthesis class N)
- PIGO (phosphatidylinositol glycan anchor biosynthesis class O)
- PIGP (phosphatidylinositol glycan anchor biosynthesis class P)
- PIGQ (phosphatidylinositol glycan anchor biosynthesis class Q)
- PIGS (phosphatidylinositol glycan anchor biosynthesis class S)
- PIGT (phosphatidylinositol glycan anchor biosynthesis class T)
- PIGU (phosphatidylinositol glycan anchor biosynthesis class U)
- PIGV (phosphatidylinositol glycan anchor biosynthesis class V)
- PIGW (phosphatidylinositol glycan anchor biosynthesis class W)
- PIGX (phosphatidylinositol glycan anchor biosynthesis class X)
- PIGY (phosphatidylinositol glycan anchor biosynthesis class Y)
- PIGZ (phosphatidylinositol glycan anchor biosynthesis class Z (Gwada blood group))
- PLEKHA8 (pleckstrin homology domain containing A8)
- PLEKHA8P1 (pleckstrin homology domain containing A8 pseudogene 1)
- ST3GAL5 (ST3 beta-galactoside alpha-2,3-sialyltransferase 5)
- ST8SIA1 (ST8 alpha-N-acetyl-neuraminide alpha-2,8-sialyltransferase 1)
